Organism: Homo sapiens
Source: Harmonizome dataset GO Biological Process Annotations 2015
Set type: biological process

Genes (508):
ABCA7, ABL1, ACSL6, ACTN2, ACTN4, ADCYAP1, ADCYAP1R1, ADORA1, ADRA2A, ADRB1, ADRB2, AGT, AGTR2, AHCYL1, AHNAK, AKAP6, AKAP9, AKT1, AKT2, ANK2, ANK3, ANO9, APOE, AQP2, ARG1,
ARRB2, ASIC2, ASPNAT, ATF4, ATG5, ATP1A1, ATP1A2, ATP1B1, ATP1B2, ATP1B3, ATP2B2, ATP2B4, ATP4A, ATP8A1, ATP8A2, AVP, AVPR1A, BAK1, BAX, BCL2, BDKRB1, BEST1, BEST3, BPIFA1, C5,
CA2, CA7, CAB39, CABP1, CACNA1A, CACNA1B, CACNA1C, CACNA1D, CACNA1E, CACNA1F, CACNA1G, CACNA1H, CACNA1I, CACNA1S, CACNA2D1, CACNA2D2, CACNA2D3, CACNA2D4, CACNB1, CACNB2, CACNB3, CACNB4, CACNG1, CACNG2, CACNG3,
CACNG4, CACNG5, CACNG6, CACNG7, CACNG8, CALHM1, CAMK2A, CAMK2B, CAMK2D, CAMK2G, CAPN3, CASK, CASQ1, CASQ2, CATSPER1, CATSPER2, CATSPER3, CATSPER4, CAV1, CAV3, CCL2, CCL3, CCL5, CCR1, CD19,
CD63, CEMIP, CFTR, CHP1, CHRM1, CHRNA3, CHRNA4, CHRNA6, CHRNB2, CLCN3, CLIC1, CLIC2, CLIC3, CLIC4, CLIC5, CLIC6, CLTRN, CNIH2, CNIH3, CNKSR3, CNR1, CNTN1, COMMD1, CORO1A, CRACR2A,
CRACR2B, CRBN, CRH, CRHBP, CRHR1, CRY2, CTNNB1, CTSS, CXCL10, CXCL11, CXCL12, CXCL9, CYBA, CYBB, CYP4A11, CYP4F2, DAPK1, DHRS7C, DIAPH1, DLG1, DLG4, DMD, DPP10, DPP6, DPYSL2,
DRD1, DRD2, DRD3, DRD4, DTNBP1, EDN1, EDN3, EDNRA, EGF, EPO, ERFE, F2, F2R, F2RL3, FCRL5, FFAR1, FGF12, FGF14, FGF23, FHL1, FKBP1A, FKBP1B, FXYD1, FXYD2, FXYD3,
FXYD4, FXYD5, FXYD7, GAL, GALR2, GCG, GCK, GDNF, GJA1, GJA5, GLRX, GNAI2, GNAO1, GNB5, GPD1L, GPER1, GPM6B, GRIK1, GRIN1, GRIN3B, GRM6, GRM7, GSG1L, GSTM2, GSTO1,
HAP1, HBP1, HCN1, HCN2, HCN3, HCN4, HCRT, HOMER1, HOMER2, HOMER3, HRC, HRH3, HTR1A, HTR1B, HTR2A, HTR6, HTT, HVCN1, ICAM1, IKBKB, IL13, IL1B, IL1RN, IL4, INPP5K,
IRS2, JPH1, JPH2, JPH3, JPH4, JSRP1, KCNA1, KCNA10, KCNA2, KCNA3, KCNA4, KCNA5, KCNA6, KCNA7, KCNAB1, KCNAB2, KCNAB3, KCNB1, KCNB2, KCNC1, KCNC2, KCNC3, KCNC4, KCND1, KCND2,
KCND3, KCNE1, KCNE2, KCNE3, KCNE4, KCNE5, KCNF1, KCNG1, KCNG2, KCNG3, KCNG4, KCNH1, KCNH2, KCNH3, KCNH4, KCNH5, KCNH6, KCNH7, KCNH8, KCNIP1, KCNIP2, KCNIP3, KCNIP4, KCNJ1, KCNJ10,
KCNJ11, KCNJ12, KCNJ13, KCNJ14, KCNJ15, KCNJ16, KCNJ2, KCNJ3, KCNJ4, KCNJ5, KCNJ6, KCNJ8, KCNJ9, KCNK1, KCNK10, KCNK12, KCNK13, KCNK15, KCNK16, KCNK17, KCNK2, KCNK3, KCNK4, KCNK5, KCNK6,
KCNK7, KCNK9, KCNMA1, KCNN2, KCNQ1, KCNQ2, KCNQ3, KCNQ4, KCNQ5, KCNRG, KCNS1, KCNS2, KCNS3, KCNU1, KCNV1, KCNV2, KEL, KIF5B, LACRT, LEP, LGALS3, LILRB1, LPAR3, LYN, MAOB,
MAP2K6, MAPK8IP2, MAPK9, MCHR1, MEF2C, MIF, MINK1, MMP9, MS4A2, MYLK, MYO5A, NALCN, NCOR1, NEDD4, NEDD4L, NETO2, NGF, NHERF1, NKX2-5, NLGN1, NLGN2, NLGN3, NOS1, NOS1AP, NOS3,
NOX1, NOX5, NPPA, NPSR1, NPY2R, NPY5R, OGA, OPRD1, OPRM1, ORAI1, OXSR1, OXT, P2RX1, P2RX2, P2RX3, P2RX4, P2RX5, P2RX7, P2RY1, P2RY12, PACSIN3, PARK7, PDE4B, PDE4D, PDGFB,
PDGFRB, PDPK1, PDZK1, PER1, PER2, PIK3C2A, PINK1, PKD2, PKP2, PLA2G10, PLA2G1B, PLA2G6, PLA2R1, PLCG1, PLCG2, PLN, PML, PPARGC1A, PPIF, PRELID1, PRKACA, PRKCD, PRKCE, PRKN, PRNP,
PRSS8, PTGS2, PTK2B, PTPN3, PTPN6, PXK, RAB11B, RAB3B, RAB3GAP1, RANGRF, RASGRF1, RASGRF2, RCVRN, RELN, REPIN1, RIPK1, RNF207, ROS1, RYR2, S100A1, SARAF, SCN10A, SCN11A, SCN1A, SCN1B,
SCN2A, SCN2B, SCN3A, SCN3B, SCN4A, SCN4B, SCN5A, SCN7A, SCN8A, SCN9A, SEMG1, SEPTIN2, SERPINE2, SFRP4, SHANK1, SHANK3, SLC30A1, SLC30A5, SLC31A2, SLC34A1, SLC6A1, SLC8A1, SLC9A1, SLN, SNCA,
SNCG, SNTA1, SNX4, SNX6, SPINK1, SPTBN4, SRI, STC1, STC2, STIM1, STIM2, STK39, STOM, SYK, TACR2, TCAF1, TCAF2, TESC, TGFB1, THBS1, THY1, TLR9, TMEM37, TNF, TNFRSF11A,
TNFSF11, TOR1A, TPCN1, TPCN2, TRDN, TRH, TRIAP1, TRIM27, TRPC1, TRPC3, TRPC6, TRPM5, TRPV2, TRPV3, TSPO, TTYH1, TWIST1, UBASH3B, UCN, UTRN, VAMP2, VAMP3, VAMP7, VAMP8, VIP,
WFS1, WNK2, WNK3, WWP2, XCL1, YWHAE, YWHAH, ZP3

Gene set: regulation of ion transport
Any process that modulates the frequency, rate or extent of the directed movement of charged atoms or small charged molecules into, out of or within a cell, or between cells, by means of some agent such as a transporter or pore. (Gene Ontology, GO_0043269)
Link: http://amigo.geneontology.org/amigo/term/GO:0043269
